# mir593

Organism: Homo sapiens
Source: Harmonizome dataset GeneRIF Biological Term Annotations
Set type: biological term
Association: gene-biological term associations from literature-supported statements describing functions of genes
Measurement: association by literature curation

microRNA 593. microRNAs (miRNAs) are short (20-24 nt) non-coding RNAs that are involved in post-transcriptional regulation of gene expression in multicellular organisms by affecting both the stability and translation of mRNAs. miRNAs are transcribed by RNA polymerase II as part of capped and polyadenylated primary transcripts (pri-miRNAs) that can be either protein-coding or non-coding. The primary transcript is cleaved by the Drosha ribonuclease III enzyme to produce an approximately 70-nt stem-loop precursor miRNA (pre-miRNA), which is further cleaved by the cytoplasmic Dicer ribonuclease to generate the mature miRNA and antisense miRNA star (miRNA*) products. The mature miRNA is incorporated into a RNA-induced silencing complex (RISC), which recognizes target mRNAs through imperfect base pairing with the miRNA and most commonly results in translational inhibition or destabilization of the target mRNA. The RefSeq represents the predicted microRNA stem-loop. [provided by RefSeq, Sep 2009] (NCBI Entrez Gene Database, 693178)

Genes (2):
- PLK1 (polo like kinase 1)
- MIR593 (microRNA 593)
